Phenotype: chemical compound accumulation: increased (5'-S-methyl-5'-thioadenosine)
Species: Saccharomyces cerevisiae S288C
Database: Saccharomyces Genome Database phenotype annotations
Parent terms: is a chemical compound accumulation: increased

Genes whose perturbation gives this phenotype (6):
- MDE1 (methylthioribulose 1-phosphate dehydratase MDE1): null, classical genetics PMID:18625006
- MRI1 (S-methyl-5-thioribose-1-phosphate isomerase MRI1): null, classical genetics PMID:18625006
- MET4 (Met4p): activation, classical genetics, methionine (10mM), large increase in 5′-methylthioadenosine content at 24 hours in cells treated with 10 mM methionine PMID:42236438
- UTR4 (putative acireductone synthase UTR4): null, classical genetics PMID:18625006
- MEU1 (S-methyl-5-thioadenosine phosphorylase): null, classical genetics PMID:18625006
- ADI1 (acireductone dioxygenase (Ni2+-requiring)): null, classical genetics PMID:18625006
